molybdopterin molybdotransferase activity (GO:0061599)
Homo sapiens, miEAA, GO Annotations indirect mature

microRNAs (2):
hsa-let-7b-5p, hsa-miR-375-3p
